Organism: Mus musculus
Source: Mouse Genome Informatics, Mammalian Phenotype annotations of single-gene genotypes

Genes whose perturbation gives this phenotype (8):
- Agxt (alanine-glyoxylate aminotransferase): Agxt<tm1Ull>/Agxt<tm1Ull> PMID:17110443
- Cav1 (caveolin 1, caveolae protein): Cav1<tm1Tt>/Cav1<tm1Tt> PMID:12651616
- Grhpr (glyoxylate reductase/hydroxypyruvate reductase): Grhpr<Gt(OST383093)Lex>/Grhpr<Gt(OST383093)Lex> PMID:22189945
- Slc26a6 (solute carrier family 26, member 6): Slc26a6<tm1Psar>/Slc26a6<tm1Psar> PMID:16532010
- Slc3a1 (solute carrier family 3, member 1): Slc3a1<pbl>/Slc3a1<pbl> PMID:12923163
- Slc7a9 (solute carrier family 7 (cationic amino acid transporter, y+ system), member 9): Slc7a9<tm1Nune>/Slc7a9<tm1Nune> PMID:12915471
- Sptb (spectrin beta, erythrocytic): Sptb<ja>/Sptb<ja> PMID:9373273
- Umod (uromodulin): Umod<tm1Xrw>/Umod<tm1Xrw> PMID:20591941; Umod<tm1Xrw>/Umod<+> PMID:20591941

Further genes annotated to more specific terms (19):
Atp6v0a4, Mocs2, Meis3, Caskin1, Dennd2c, Otc, Arih2, Aprt, Cwc22, Ahr, Proser2, Plppr5, H2-Q10, Mocos, Slc2a9, Chrna3, Uox, Afdn, Slc26a1

Phenotype: urolithiasis
presence of calculi in any part of the urinary system
Identifier: MP:0005360
Parent terms: is a abnormal renal/urinary system morphology
Child terms with annotated genes: nephrolithiasis (7); cystolithiasis (17)
